Organism: Mus musculus
Source: Gene Ontology annotations
Aspect: molecular function
Evidence codes: IEA electronic annotation; IPI physical interaction; ISO sequence orthology; ISS sequence or structural similarity

Genes annotated directly (5):
- Atxn1 (ataxin 1): enables, IPI with Abtb3 (has input Abtb3) PMID:37261953
- Atxn1l (ataxin 1-like): enables, IPI with Abtb3 (has input Abtb3) PMID:37261953
- Cul3 (cullin 3): enables, ISS; IEA; ISO
- Klhl17 (kelch-like 17): enables, ISO
- Zbtb21: enables, ISO

GO term: POZ domain binding
Binding to a POZ (poxvirus and zinc finger) domain of a protein, a protein-protein interaction domain found in many transcription factors.
Identifier: GO:0031208
Synonyms: broad-complex, tramtrack, and bric-a-brac domain binding; BTB domain
Parent terms: is a protein domain specific binding
